GO term: intracellular vesicle
Species: Dictyostelium discoideum
Database: Gene Ontology annotations
Description: Any vesicle that is part of the intracellular region.
Identifier: GO:0097708
Parent terms: is a vesicle; is a intracellular membrane-bounded organelle
Child terms with annotated genes: cytoplasmic vesicle (728)
Aspect: cellular component
Further genes annotated only to more specific terms: 725
Evidence codes: IDA direct assay

Genes annotated directly (3):
- acaA (adenylate cyclase): located in, IDA PMID:19047467
- dscA-1 (discoidin I, A chain): located in, IDA PMID:2581974
- dscA-2 (discoidin I, A chain): located in, IDA PMID:2581974
